Gene set: cell projection cytoplasm
Species: Homo sapiens
Database: Harmonizome dataset COMPARTMENTS Text-mining Protein Localization Evidence Scores
Description: All of the contents of a cell projection, excluding the plasma membrane surrounding the projection. (Gene Ontology, GO_0032838)
Set type: cellular component
Association: protein-cellular component associations from automated text-mining of biomedical literature
Measurement: association by text-mining

Genes (183):
SERPINE2, DNAH9, DRC4, DRC2, AKAP14, IQCB1, TUBA1A, ODAD4, DNAH5, SPAG6, ARL13B, DNAH10, BBS7, TCTN1, DNAI1, CEP41, IFT54, TTBK2, TPGS1, DGAT2L6, BBS4, TTC8, IFT22, RPGRIP1, PPP1R7,
RPGR, TCTN2, IFT57, IFT172, HECA, MKS1, IFT88, BBS1, AGTPBP1, ODAD2, DNAJB13, GRIA4, DYNC1H1, SAMD4A, DNAAF1, C2CD3, IPPK, FUZ, INVS, TMEM216, CCDC39, CCDC40, LCA5, IGHV1-2, DNAAF11,
TTLL6, KIF17, DNAH8, B9D2, DNAH12, DNAH14, CAPRIN1, CEP97, PLEKHN1, SHH, RSPH1, B9D1, RSPH6A, TTL, HYDIN, COA8, BBS5, KIF27, CEP290, ARL6, PACRG, SSNA1, DNAI2, HNRNPA3, CALM2,
CALM3, CALM1, WDR19, CPEB1, TUBA4A, BBS2, GLI3, GRIA1, TUBD1, CC2D2A, EFHC1, PQBP1, RSPH4A, GLI2, FRMD6, AGO2, MARK4, FNDC3A, KIF3A, SPA17, TMEM67, CD14, HYLS1, CEP164, DUOXA1,
WHRN, PRPH2, ARL3, FXR2, LDB3, DDX1, ZNF77, STIL, RAB3C, NPHP4, ODF1, MAP2, KHSRP, IFT20, OFD1, CNTLN, NPAS4, NPHP1, CATSPER1, PCNT, RAB3B, NEDD9, KIF3B, PTMS, VPS72,
TMTC1, MAPRE1, VANGL2, PDP1, ROS1, CD177, MAP1A, PPL, SSTR3, LPIN1, PKD1, DGCR8, CARM1, OSTC, CDC34, NRGN, ARC, MN1, GRM4, CILK1, DDR1, FOXJ1, DISC1, PALS1, ENTPD2,
BDNF, MADCAM1, MYO1B, AKAP1, PHF12, GRIK1, PRMT1, HTT, RFX1, KCNC1, ITGA3, GRM2, HNRNPA2B1, CYTH1, WNT5A, OLIG2, CD163, CD34, GRM5, GRM1, SDF4, CTSC, MAG, CTTN, ADA,
HNRNPDL, CRYGD, HNRNPC, CD5, RAB3D, DROSHA, AURKA, IL13
